Organism: Homo sapiens
Source: miEAA, NPInter mature

microRNAs (1):
hsa-miR-30e-3p

microRNA set: TRAPPC9
